Organism: Rattus norvegicus
Source: Gene Ontology annotations
Aspect: biological process
Evidence codes: IEP expression pattern

Genes annotated directly (4):
- Ascl1 (achaete-scute family bHLH transcription factor 1): involved in, IEP PMID:19382241
- Esr2 (estrogen receptor 2): involved in, IEP PMID:23469792
- Myog (myogenin): involved in, IEP PMID:10949997
- Pgm1 (phosphoglucomutase 1): involved in, IEP PMID:15109983

GO term: cellular response to magnetism
Any process that results in a change in state or activity of a cell (in terms of movement, secretion, enzyme production, gene expression, etc.) as a result of a magnetic stimulus.
Identifier: GO:0071259
Synonyms: cellular response to magnetic stimulus
Parent terms: is a response to magnetism; is a cellular response to abiotic stimulus
